Organism: Homo sapiens
Source: miEAA, miRWalk GO mature

microRNAs (129):
- hsa-miR-9-5p
- hsa-miR-186-5p
- hsa-miR-26b-5p
- hsa-miR-21-5p
- hsa-miR-760
- hsa-miR-324-3p
- hsa-miR-155-5p
- hsa-miR-103a-3p
- hsa-miR-361-5p
- hsa-miR-15a-5p
- hsa-miR-503-5p
- hsa-miR-96-5p
- hsa-miR-182-5p
- hsa-miR-206
- hsa-miR-148a-3p
- hsa-miR-146b-5p
- hsa-miR-125b-5p
- hsa-miR-145-5p
- hsa-miR-383-5p
- hsa-miR-196b-5p
- hsa-miR-134-5p
- hsa-miR-20a-5p
- hsa-miR-125a-5p
- hsa-miR-143-3p
- hsa-miR-375-3p
- hsa-miR-377-3p
- hsa-miR-520h
- hsa-miR-122-5p
- hsa-miR-130b-3p
- hsa-miR-409-3p
- hsa-miR-301a-3p
- hsa-miR-34c-5p
- hsa-let-7b-5p
- hsa-miR-20b-5p
- hsa-miR-7-5p
- hsa-miR-222-3p
- hsa-miR-26a-5p
- hsa-miR-193b-3p
- hsa-miR-124-3p
- hsa-miR-424-5p
- hsa-miR-29b-3p
- hsa-miR-630
- hsa-miR-101-3p
- hsa-miR-34b-5p
- hsa-miR-520g-3p
- hsa-miR-491-5p
- hsa-miR-195-5p
- hsa-miR-769-3p
- hsa-miR-365a-3p
- hsa-miR-296-5p
- hsa-miR-197-3p
- hsa-miR-504-5p
- hsa-miR-200c-3p
- hsa-miR-106b-5p
- hsa-miR-19b-3p
- hsa-miR-204-5p
- hsa-miR-19b-1-5p
- hsa-miR-23b-3p
- hsa-miR-31-3p
- hsa-miR-10b-5p
- hsa-miR-150-5p
- hsa-let-7a-5p
- hsa-miR-940
- hsa-miR-342-3p
- hsa-miR-92a-3p
- hsa-miR-140-5p
- hsa-miR-302b-3p
- hsa-miR-625-5p
- hsa-miR-320a-3p
- hsa-miR-615-3p
- hsa-miR-34a-5p
- hsa-miR-192-5p
- hsa-miR-107
- hsa-miR-133a-3p
- hsa-let-7c-5p
- hsa-miR-29c-3p
- hsa-miR-136-5p
- hsa-miR-17-3p
- hsa-miR-372-3p
- hsa-miR-92b-3p
- hsa-miR-484
- hsa-miR-429
- hsa-miR-148b-3p
- hsa-miR-451a
- hsa-miR-877-3p
- hsa-miR-106a-5p
- hsa-miR-335-5p
- hsa-miR-24-3p
- hsa-miR-205-5p
- hsa-miR-16-5p
- hsa-miR-132-3p
- hsa-miR-24-2-5p
- hsa-miR-98-5p
- hsa-miR-378a-3p
- hsa-let-7g-5p
- hsa-miR-93-5p
- hsa-miR-31-5p
- hsa-miR-423-5p
- hsa-miR-324-5p
- hsa-miR-30a-5p
- hsa-miR-296-3p
- hsa-miR-302d-3p
- hsa-miR-153-3p
- hsa-miR-147a
- hsa-miR-744-5p
- hsa-miR-455-3p
- hsa-miR-330-3p
- hsa-mir-491
- hsa-miR-215-5p
- hsa-miR-34b-3p
- hsa-miR-15b-5p
- hsa-miR-877-5p
- hsa-miR-126-3p
- hsa-miR-29a-3p
- hsa-miR-181c-5p
- hsa-miR-1-3p
- hsa-miR-181a-5p
- hsa-miR-449a
- hsa-miR-17-5p
- hsa-miR-200b-3p
- hsa-miR-1256
- hsa-miR-373-3p
- hsa-miR-221-3p
- hsa-miR-181d-5p
- hsa-miR-1236-3p
- hsa-miR-196a-5p
- hsa-miR-181b-5p
- hsa-miR-185-5p
- hsa-miR-23a-3p

microRNA set: GO0001541 ovarian follicle development
